negative regulation of Rho protein signal transduction
Macaca mulatta, Gene Ontology annotations

Any process that stops, prevents, or reduces the frequency, rate or extent of Rho protein signal transduction.

Identifier: GO:0035024
Synonyms: down regulation of Rho protein signal transduction; down-regulation of Rho protein signal transduction; downregulation of Rho protein signal transduction
Parent terms: is a regulation of Rho protein signal transduction; is a negative regulation of small GTPase mediated signal transduction
Regulates: negatively regulates Rho protein signal transduction
Aspect: biological process
Evidence codes: IBA biological aspect of ancestor; IEA electronic annotation; ISS sequence or structural similarity

Genes annotated directly (2):
- FLCN (folliculin): involved in, IEA; ISS
- KCTD10 (potassium channel tetramerization domain containing 10): involved in, IBA

Genes annotated directly: involved in, IEA (8):
ARHGAP30, CHORDC1, CUL3, DLC1, HEG1, KANK1, MYOC, SCAI

Genes annotated directly: involved in, IBA; IEA (4):
KCTD13, TAF9, F7HJH1, TNFAIP1
